# NRK (Nik related kinase)

Organism: Homo sapiens
Source: KEA3, STRING.bind library
Content: physical partners from STRING

Interacting proteins (12):
TRAF5, TRAF1, PDZRN4, PDZRN3, TRAF7, RNF151, TRAF2, TRAF6, TRAF4, LNX1, TRAF3, RNF41
